Organism: Homo sapiens
Source: miEAA, miRPathDB GO Molecular function mature

microRNAs (20):
hsa-let-7b-5p, hsa-miR-100-5p, hsa-miR-103a-3p, hsa-miR-107, hsa-miR-1296-5p, hsa-miR-192-5p, hsa-miR-197-3p, hsa-miR-215-5p, hsa-miR-26a-5p, hsa-miR-302b-5p, hsa-miR-302d-5p, hsa-miR-34a-5p, hsa-miR-374c-3p, hsa-miR-4321, hsa-miR-5091, hsa-miR-548c-3p, hsa-miR-5692a, hsa-miR-615-3p, hsa-miR-6813-3p, hsa-miR-708-3p

microRNA set: single-stranded DNA binding
